# ICHAD syndrome

Organism: Mus musculus
Source: Alliance of Genome Resources disease annotations
Evidence codes: IEA electronic annotation

An immune system disease characterized by onset of immunodysregulation, craniofacial anomalies, hearing impairment, athelia, and developmental delay soon after birth or in early infancy that has material basis in heterozygous gain-of-function mutation in the IKZF2 gene on chromosome 2q34. Affected individuals have recurrent, mainly respiratory, infections and may have autoimmune features.

Associated genes (1):
- Ikzf2 (IKAROS family zinc finger 2): implicated via orthology, IEA based on IKZF2 (Hsa)

Identifier: DOID:0070796
Synonyms: ICHAD; immunodysregulation, craniofacial anomalies, hearing impairment, athelia, and developmental delay
Parent terms: is a autosomal dominant disease; is a immune system disease; is a Amastia; is a Hearing Loss; is a Developmental Disabilities; is a Craniofacial Abnormalities
